microRNA set: axon hillock (GO:0043203)
Species: Rattus norvegicus
Database: miEAA, GO Annotations indirect mature

microRNAs (1):
- rno-miR-26a-5p
